PRMT3 (protein arginine methyltransferase 3)
Homo sapiens, ChEA3 tissue library, adipose

Content: genes co-expressed with the factor in samples of this tissue

Co-expressed genes (300):
MTFR1, ABCE1, INTS13, PPAT, NANP, PIGN, NOC3L, DCAF13, EIF2S1, BZW1, DDX20, MAGT1, UTP18, GTF2H3, ZW10, FASTKD2, SPRTN, SELENOI, IARS1, RARS1, POLR3G, SSR1, CARNMT1, MRPS35, NIPA2,
COPB1, UPRT, RPE, CCDC138, CCT6A, SET, TARS1, IBTK, OGFOD1, DNAAF2, FARSB, SFXN1, LYPLA1, TRMT10C, RAP1GDS1, TFB1M, SEC23A, WDR12, CHAC2, GRSF1, RPP40, KIAA1586, ORC5, DPY19L1, CCT2,
POLR2B, SHLD3, G3BP1, CCDC43, FAF2, AGPAT5, GTPBP4, POLR1B, DDX31, TWF1, NUP35, PDSS1, TIPRL, AASDH, DBF4, SMIM13, ANKRD13C, NIP7, POLR3B, TRIM37, FBXO45, PRORP, IPO7, TP53RK, UTP15,
NDC1, GTPBP8, SLC35B4, COPS3, MAK16, FANCB, PAK1IP1, TAF9, FKTN, STYX, RAN, METAP1, PARPBP, FASTKD3, CAND1, SRPRB, MRPS30, MBLAC2, SLC30A9, PIGW, CCT3, DHX32, ALG2, TTC27, TMED7,
C5orf22, EPRS1, FAM114A2, RTN4IP1, MAPK6, CAPRIN1, MRPL50, KBTBD6, SSR3, PPIL1, NUFIP1, TMED10, CPSF3, THG1L, GUF1, LARS1, TSR1, RFK, TEFM, MRPS10, RLIG1, SMG8, PAFAH1B2, C1QBP, USO1,
YME1L1, RANBP6, ULBP3, ARMC1, BZW1P2, XRCC5, ZUP1, KYAT3, PDIA6, CHD1L, NSF, DHX29, FBXO22, MKRN2, MSANTD4, CCT8, COQ2, TFB2M, SNRNP40, SLC30A6, MRPS27, ZNF239, NLN, SLC25A13, GIN1,
MINPP1, TXNDC9, GZF1, CSE1L, ASCC3, NUDCD1, GLO1, CCT5, SPATA31H1, TIGAR, CCNG1, TMTC3, C4orf46, DCTN4, GTF2E1, AFG3L2, TDG, LZIC, HSPA13, VANGL1, MED20, TAF2, EEF1E1, TNPO3, RUVBL1,
HYCC1, XRN2, SLC39A9, ZNF132, ZNF287, VMA21, ZNF229, SLC25A15, RPF2, VDAC1, CAPZA1, GEMIN2, FASTKD1, ARMC8, APTX, RPN1, CCDC134, RIMOC1, PTDSS1, SEC23B, UTP23, DHX9, TTI1, TPMT, MRPL30,
GFM2, KDM1A, CAAP1, FASTKD5, C6orf120, SLC31A1, WDR3, LARS2, TRMT11, POP1, PRELID3B, NECAP1, TNPO1, MARS2, ALKBH1, FBXO28, SRP72, ZNF627, HARBI1, RBM12, WDCP, NCR3LG1, ERCC8, SMARCAD1, RBBP9,
GTF2F2, COA7, ABCF2, SRXN1, G3BP2, YARS2, TOMM70, DYNC1LI1, PRPSAP2, TPI1P2, CISD2, SLC16A1, RP11-80H18.3, LRRC8D, RP11-598P20.3, PTCD2, VTA1, QRSL1, ARL6, ZNF416, AASDHPPT, RP2, PI4K2B, FOCAD, BUB3,
PUS3, EIF3M, CCT7, GART, AEN, PRMT6, MIB1, FERRY3, FAM216A, EDEM3, POT1, TGS1, C1orf74, COIL, ZBED8L, TRIAP1, PIGK, GSR, PRMT9, GTF3C4, ZMPSTE24, ZNF35, PDSS2, PAQR3, MMADHC,
SKIC3, HBS1L, RDH11, THNSL1, TRIM32, EFR3A, PUM3, KNSTRN, HSPD1, SRPK1, CTD-2021K4.1, UBE3C, TCP1, WDR41, MED21, RADX, BZW2, TMX2P1, TMEM185B, GRPEL1, CCDC126, LRRC59, ABHD10, DIABLO, LNP1
